Compound: MOXONIDINE
Species: Homo sapiens
Database: DSigDB
Evidence: PubChem bioassay activity

Targets (1):
- AHR (aryl hydrocarbon receptor): AhR Potency (uM) 5.69288 uM
